# ZNF410 (zinc finger protein 410)

Organism: Homo sapiens
Source: ChEA3 tissue library, skin
Content: genes co-expressed with the factor in samples of this tissue

Co-expressed genes (300):
ZNF34, SDHB, NIFKP9, RP11-252I14.2, RP11-629O1.4, RP1-196A12.1, MYL12B, NDUFB4P8, AC074338.4, ABC8-43014700C16.1, HELQ, IL17C, FAM204BP, OR7E24, CTC-412M14.5, LINC01556, SMIM26, MT1DP, RP11-525G12.1, RP11-420K14.6, RP11-616K22.1, TMEM242, PMS2P4, BRI3BPP1, COX6A1,
CNNM1, HMGB1P24, WDR83OS, GPN1, RNF34, ZNF322P1, TMEM179B, HMOX2, PSMB8, GTF2IP23, TMEM208, CDK15, TPI1, NOP10, RAE1, GFM1, CISD1, UBB, NUTF2, PSMB3, GRPEL1, RP11-401L13.4, PSMB1, YIPF5, TMEM138,
GTF3C6, DAD1, PSME1, MED13P1, CASP4, ATP5F1C, COX5B, NDUFA2, MED8, CIAO2B, EIPR1, EIF3I, MOCS2, PSMB5, MRPS18A, HAX1, ATRAID, EIF2D, MRPS18B, COX4I1, SP140L, SDF2, EIF6, NDUFB9, TMEM106C,
RPP21, ATP6V1F, SEC11C, TOMM5, COPZ1, GNG5, NAA20, MEA1, SARS1, RP11-453E17.3, SDHAF2, NDUFC1, NUDT5, RNF113A, KGD4, RBM18, CH17-13I23.3, APEX2, COX14, NSMCE1, ROMO1, MAD2L1BP, FBXO6, OR7E35P, MRPS21,
SERF2, BCAP31, STYXL1, UBE2L6, ALAS1, ARPC1A, NOP16, COMMD9, UBC, SF3B5, ZNF35, DDX41, NBDY, RPL5P4, ATP5MC1, TAF1A, SNU13, TMEM258, PSMA1, RPS19, RABEPK, PSENEN, SAP30BP, RANGRF, COMMD3-BMI1,
MRPL27, SSR4, BUD31, DERA, MRPL36, CIAPIN1, UQCRC1, NDUFB8, SIRPB2, GOT1, ERGIC3, ERGIC2, HMGCL, EIF2S1, EXOSC1, RBM4, STN1, AC027612.6, NDUFA10, RP11-248C1.4, MRPL17, CLIC1, TMEM9, ELOB, LAMTOR5P1,
GSTP1, ERAL1, PCID2, RAB9A, MTCH2, POLR1C, RABGGTA, SLC25A5, MRPL14, DGUOK, NDUFA9, TPI1P1, SEC61B, POLR2I, PSMD13, ATP5MC2, S100A11, SIVA1, MRPL22, RAP2B, PRDX2, OST4, RAET1G, GEMIN7, THG1L,
LSM6, NDUFA12, ATP6V1G1, CCDC51, PSMG2, TRIM21, APOBEC3C, PCGF1, ZC3HC1, MLX, RP11-689J19.1, CHMP4A, SMIM12, CYSTM1, SUCLG1, ULBP2, FARS2, NUDT2, TMEM256, HSD17B10, TMBIM6, S100A6, ETHE1, MTHFS, LAMTOR2,
SH3BGRL3, RP13-93L13.2, HADHB, RAMACL, AC024592.12, NR2C2AP, RTCB, GMPR2, NDUFA7, RP1-37M3.8, RP11-411B6.6, RTF2, TMEM265, RMND1, CREB3, SELENOK, HINT1, MKRN2OS, NRBF2, HSF2BP, MED27, IFT46, HIGD2A, EOLA2, BLVRB,
PSMB2, SUGCT, DPCD, POLR2G, MRPL24, CHURC1-FNTB, GAST, SF3B6, HADHA, PNPO, MRPL18, ARPC3, ZFAND2A, ORMDL2, POLR1H, PPP1R7, ZNF576, ABT1, CCDC167, TMEM14B, ECH1, MCRS1, RPUSD2, NDUFAF3, TIMM9,
BLOC1S1, TMEM205, NTMT1, TEX21P, SLC35F6, UQCR10, SCUBE3, DPH3, MMADHC, HMGN4, XXBAC-BPG181B23.6, PLRG1, SDHAF4, CKLF, TMEM126A, SYNJ2BP-COX16, MRPS11, RP11-49K24.6, ARF4, PSME2, PDCL3, PPCDC, ECHS1, EXOSC3P1, PAK1IP1,
MIF4GD, PRSS3, RPL15, CNIH4, C14orf119, OSCP1, PDZD11, VPS25, ASNSD1, UBL5, ANXA2, RP11-52B19.1, ATP5PF, NDUFV2P1, VGLL1, PNKD, USP18, NDUFA8, SOD1, TTC1, ZBTB48, EIF1B, TRIM26, LAMTOR1, RPL23AP82
